Organism: Sus scrofa
Source: Gene Ontology annotations
Aspect: biological process
Evidence codes: IBA biological aspect of ancestor; IEA electronic annotation; ISS sequence or structural similarity

Genes annotated directly (5):
- TMBIM6 (transmembrane BAX inhibitor motif containing 6): involved in, IEA
- BFAR (bifunctional apoptosis regulator): involved in, IEA
- HSPA5 (heat shock protein family A (Hsp70) member 5): involved in, ISS
- DDRGK1 (DDRGK domain containing 1): involved in, IBA; IEA
- UFL1 (UFM1 specific ligase 1): involved in, IEA

GO term: negative regulation of IRE1-mediated unfolded protein response
Any process that stops, prevents or reduces the frequency, rate or extent of the IRE1-mediated unfolded protein response.
Identifier: GO:1903895
Synonyms: down regulation of endoplasmic reticulum unfolded protein response; IRE1 signaling; down regulation of IRE1 branch of UPR; down regulation of IRE1-mediated unfolded protein response; down regulation of UPR signaling by IRE1 stress sensor; down-regulation of endoplasmic reticulum unfolded protein response; IRE1 signaling; down-regulation of IRE1 branch of UPR
Parent terms: is a negative regulation of endoplasmic reticulum unfolded protein response; is a regulation of IRE1-mediated unfolded protein response
Regulates: negatively regulates IRE1-mediated unfolded protein response
